DYSMENORRHEIC PAIN
Homo sapiens, Enrichr library GWAS Catalog 2025

Set type: genes mapped to variants associated with a trait
Resource: https://www.ebi.ac.uk/gwas

Genes (12):
- GDAP1 (ganglioside induced differentiation associated protein 1)
- IL1RN (interleukin 1 receptor antagonist)
- IL38 (interleukin 38)
- KRAS (KRas proto-oncogene, GTPase)
- LMNTD1 (lamin tail domain containing 1)
- MAT2A (methionine adenosyltransferase 2A)
- NGF (nerve growth factor)
- PI15 (peptidase inhibitor 15)
- SBK2 (SH3 domain binding kinase family member 2)
- SBK3 (SH3 domain binding kinase family member 3)
- SH2D6 (SH2 domain containing 6)
- TSPAN2 (tetraspanin 2)
